Leukemia_Wilson06_50genes_SigDifferentialClusterD2
Homo sapiens, GeneSigDB

Table S3.4. Genes with significant differential expression patterns between the VxInsight cluster D and the rest of the cases

Tissue: Leukemia
Study organism: Human
Platform: affy_HG-U95Av2
Source paper: PMID 16597596, TableS3-41

Genes (49):
- RPP40 (ribonuclease P/MRP subunit p40)
- LEPROT (leptin receptor overlapping transcript)
- PCNA (proliferating cell nuclear antigen)
- CDK4 (cyclin dependent kinase 4)
- PUM1 (pumilio RNA binding family member 1)
- ELF2 (E74 like ETS transcription factor 2)
- CCL23 (C-C motif chemokine ligand 23)
- RRP1B (ribosomal RNA processing 1B)
- SERPINB6 (serpin family B member 6)
- HPGD (15-hydroxyprostaglandin dehydrogenase)
- ACYP1 (acylphosphatase 1)
- HOXA10 (homeobox A10)
- SEPHS1 (selenophosphate synthetase 1)
- DDOST (dolichyl-diphosphooligosaccharide--protein glycosyltransferase non-catalytic subunit)
- EXOSC8 (exosome component 8)
- NASP (nuclear autoantigenic sperm protein)
- PPM1A (protein phosphatase, Mg2+/Mn2+ dependent 1A)
- PNN (pinin, desmosome associated protein)
- RUNX1T1 (RUNX1 partner transcriptional co-repressor 1)
- CRLF3 (cytokine receptor like factor 3)
- NME1 (NME/NM23 nucleoside diphosphate kinase 1)
- ODC1 (ornithine decarboxylase 1)
- CD34 (CD34 molecule)
- AC084031.1
- CCT5 (chaperonin containing TCP1 subunit 5)
- STMN1 (stathmin 1)
- FARSA (phenylalanyl-tRNA synthetase subunit alpha)
- SNU13 (small nuclear ribonucleoprotein 13)
- PTPRCAP (protein tyrosine phosphatase receptor type C associated protein)
- AFF1 (ALF transcription elongation factor 1)
- DNAJC9 (DnaJ heat shock protein family (Hsp40) member C9)
- RPL28 (ribosomal protein L28)
- RP11-347C12.2
- CPOX (coproporphyrinogen oxidase)
- GTF2H1 (general transcription factor IIH subunit 1)
- HOXB2 (homeobox B2)
- HPGDS (hematopoietic prostaglandin D synthase)
- RHAG (Rh associated glycoprotein)
- PPP1CA (protein phosphatase 1 catalytic subunit alpha)
- RSRC2 (arginine and serine rich coiled-coil 2)
- E2F3 (E2F transcription factor 3)
- SPEN (spen family transcriptional repressor)
- USP12 (ubiquitin specific peptidase 12)
- RYBP (RING1 and YY1 binding protein)
- SERINC1 (serine incorporator 1)
- PBX3 (PBX homeobox 3)
- UNG (uracil DNA glycosylase)
- GSTM5 (glutathione S-transferase mu 5)
- PARP1 (poly(ADP-ribose) polymerase 1)
